Organism: Homo sapiens
Source: Probes & Drugs

Targets (7):
- ADORA3 (adenosine A3 receptor): cellular pActivity 5.2
- CYP2C9 (cytochrome P450 family 2 subfamily C member 9): cellular pActivity 5.95
- PGR (progesterone receptor): biochemical pActivity 5.88
- AR (androgen receptor): agonist; biochemical pActivity 7.74; drug target
- CYP2D6 (cytochrome P450 family 2 subfamily D member 6 (gene/pseudogene)): cellular pActivity 5.03
- ESR1 (estrogen receptor 1): agonist; biochemical pActivity 6.95; cellular pActivity 7.22
- CYP2C19 (cytochrome P450 family 2 subfamily C member 19): cellular pActivity 7.32

Compound: STANOZOLOL
